hypoxanthine catabolic process
Escherichia coli K-12, Gene Ontology annotations

The chemical reactions and pathways resulting in the breakdown of hypoxanthine, 6-hydroxy purine, an intermediate in the degradation of adenylate. Its ribonucleoside is known as inosine and its ribonucleotide as inosinate.

Identifier: GO:0009114
Synonyms: hypoxanthine breakdown; hypoxanthine catabolism; hypoxanthine degradation
Parent terms: is a purine nucleobase catabolic process; is a hypoxanthine metabolic process
Aspect: biological process
Evidence codes: IEA electronic annotation; IMP mutant phenotype; NAS non-traceable author statement

Genes annotated directly (3):
- xdhA (putative xanthine dehydrogenase molybdenum-binding subunit XdhA): involved in, NAS PMID:10986234; IEA
- xdhB (putative xanthine dehydrogenase FAD-binding subunit XdhB): acts upstream of or within, IMP PMID:10986234 | involved in, NAS PMID:10986234; IEA
- xdhC (putative xanthine dehydrogenase): involved in, NAS PMID:10986234; IEA

Complexes and other annotated entities (1):
- XdhABC xanthine dehydrogenase complex: involved in, NAS PMID:10986234
